# resistance to chemicals: decreased (1,4-dithiothreitol)

Organism: Candida albicans SC5314
Source: Candida Genome Database phenotype annotations

Genes whose perturbation gives this phenotype (6):
- HAC1 (transcription factor): null, homozygous diploid, classical genetics PMID:18602013
- IRE1 (bifunctional endoribonuclease/protein kinase): null, homozygous diploid, classical genetics PMID:40321158
- LEM3 (Lem3p): null, homozygous diploid, classical genetics PMID:41914745
- MSB2 (Msb2p): null, homozygous diploid, classical genetics PMID:26749104
- PDE2 (3',5'-cyclic-nucleotide phosphodiesterase): null, homozygous diploid, classical genetics PMID:17614954
- SPT7 (SAGA histone acetyltransferase complex subunit): null, homozygous diploid, classical genetics PMID:35350439

Parent terms: is a resistance to chemicals: decreased
